Organism: Drosophila melanogaster
Source: Gene Ontology annotations
Aspect: molecular function
Evidence codes: IBA biological aspect of ancestor; IDA direct assay; IEA electronic annotation

Genes annotated directly (2):
- mag (magro): enables, IDA PMID:22197324
- Hsl (Hormone-sensitive lipase): enables, IEA; IBA

GO term: sterol ester esterase activity
Catalysis of the reaction: a sterol ester + H2O = a fatty acid + a sterol + H+.
Identifier: GO:0004771
Synonyms: sterol esterase activity
Parent terms: is a lipase activity; is a carboxylic ester hydrolase activity
